microRNA set: telomerase holoenzyme complex (GO:0005697)
Species: Homo sapiens
Database: miEAA, GO Annotations indirect mature

microRNAs (521):
hsa-miR-1233-5p, hsa-miR-548av-3p, hsa-miR-942-3p, hsa-miR-4667-5p, hsa-miR-548x-5p, hsa-miR-6504-5p, hsa-miR-589-5p, hsa-miR-143-5p, hsa-miR-6860, hsa-miR-5699-3p, hsa-miR-3135b, hsa-miR-5690, hsa-miR-224-5p, hsa-miR-501-5p, hsa-miR-24-3p, hsa-miR-532-3p, hsa-miR-3945, hsa-miR-2682-3p, hsa-miR-30b-3p, hsa-miR-485-3p, hsa-miR-6077, hsa-let-7a-5p, hsa-miR-519d-3p, hsa-miR-8063, hsa-miR-25-3p,
hsa-miR-7110-3p, hsa-miR-6778-5p, hsa-miR-3611, hsa-miR-4793-3p, hsa-miR-551b-5p, hsa-miR-939-3p, hsa-miR-8062, hsa-miR-548u, hsa-miR-6867-3p, hsa-miR-124-3p, hsa-miR-1203, hsa-miR-4722-5p, hsa-miR-1273h-5p, hsa-miR-4434, hsa-miR-4539, hsa-miR-4667-3p, hsa-miR-4470, hsa-miR-4257, hsa-miR-5007-3p, hsa-miR-5698, hsa-miR-4723-3p, hsa-miR-5100, hsa-miR-1245b-3p, hsa-miR-4288, hsa-miR-6812-3p,
hsa-miR-1185-1-3p, hsa-miR-6513-5p, hsa-miR-575, hsa-miR-548e-5p, hsa-miR-8052, hsa-miR-146a-3p, hsa-miR-7161-5p, hsa-miR-6825-5p, hsa-miR-324-3p, hsa-miR-1298-5p, hsa-miR-6808-5p, hsa-miR-5689, hsa-miR-544a, hsa-miR-548c-3p, hsa-let-7f-1-3p, hsa-miR-3665, hsa-miR-4712-3p, hsa-miR-4759, hsa-miR-4719, hsa-miR-3175, hsa-miR-3924, hsa-miR-1205, hsa-miR-744-5p, hsa-let-7a-3p, hsa-miR-6880-5p,
hsa-miR-4781-5p, hsa-miR-4536-3p, hsa-miR-6873-3p, hsa-miR-4743-5p, hsa-miR-1267, hsa-miR-16-1-3p, hsa-miR-4421, hsa-miR-6864-3p, hsa-miR-3120-5p, hsa-miR-1301-5p, hsa-miR-4326, hsa-miR-7111-3p, hsa-miR-501-3p, hsa-miR-485-5p, hsa-miR-4456, hsa-miR-6511b-5p, hsa-miR-6827-3p, hsa-miR-939-5p, hsa-miR-3190-5p, hsa-miR-4728-3p, hsa-miR-6819-3p, hsa-miR-3942-3p, hsa-miR-548g-5p, hsa-miR-6770-5p, hsa-miR-550a-3-5p,
hsa-miR-3133, hsa-miR-4773, hsa-miR-4463, hsa-miR-548o-3p, hsa-miR-4718, hsa-miR-3689a-3p, hsa-miR-4758-3p, hsa-miR-548aj-3p, hsa-miR-6881-3p, hsa-miR-887-5p, hsa-miR-1306-5p, hsa-miR-6796-5p, hsa-miR-6759-5p, hsa-miR-4517, hsa-miR-1270, hsa-miR-642a-3p, hsa-miR-6515-3p, hsa-miR-1343-5p, hsa-miR-6763-5p, hsa-miR-6805-3p, hsa-miR-6824-5p, hsa-miR-4330, hsa-miR-541-3p, hsa-miR-5010-3p, hsa-miR-6888-5p,
hsa-miR-6783-5p, hsa-miR-19a-3p, hsa-miR-6505-3p, hsa-miR-150-5p, hsa-miR-6828-3p, hsa-miR-18a-3p, hsa-miR-122-5p, hsa-miR-512-5p, hsa-miR-150-3p, hsa-miR-539-5p, hsa-miR-1243, hsa-miR-555, hsa-miR-382-5p, hsa-miR-30c-2-3p, hsa-miR-4423-5p, hsa-miR-4428, hsa-miR-484, hsa-miR-4531, hsa-miR-4797-5p, hsa-miR-6775-5p, hsa-miR-6081, hsa-miR-509-3-5p, hsa-miR-4516, hsa-miR-6856-5p, hsa-miR-365b-5p,
hsa-miR-665, hsa-miR-1206, hsa-miR-4733-3p, hsa-miR-6811-5p, hsa-miR-455-3p, hsa-miR-3116, hsa-miR-3689c, hsa-miR-3605-5p, hsa-miR-6838-5p, hsa-miR-545-3p, hsa-let-7b-5p, hsa-miR-8085, hsa-miR-620, hsa-miR-6731-5p, hsa-miR-6776-5p, hsa-miR-5692a, hsa-miR-548p, hsa-miR-193b-3p, hsa-miR-766-5p, hsa-miR-16-5p, hsa-miR-149-3p, hsa-miR-744-3p, hsa-miR-4654, hsa-miR-106b-5p, hsa-miR-4687-3p,
hsa-miR-6504-3p, hsa-miR-6760-3p, hsa-miR-196a-3p, hsa-miR-367-5p, hsa-miR-940, hsa-miR-320e, hsa-miR-4768-3p, hsa-miR-1302, hsa-miR-2861, hsa-miR-7-2-3p, hsa-miR-506-3p, hsa-miR-1247-3p, hsa-miR-4683, hsa-miR-7160-5p, hsa-miR-8077, hsa-miR-6774-5p, hsa-miR-3161, hsa-miR-4648, hsa-miR-4685-3p, hsa-miR-6776-3p, hsa-miR-424-5p, hsa-miR-597-3p, hsa-miR-4265, hsa-miR-615-3p, hsa-miR-6727-3p,
hsa-miR-935, hsa-miR-376a-3p, hsa-miR-7846-3p, hsa-miR-375-3p, hsa-miR-6884-5p, hsa-miR-342-3p, hsa-miR-125b-5p, hsa-miR-4701-3p, hsa-miR-504-3p, hsa-miR-7850-5p, hsa-miR-1285-3p, hsa-miR-3155a, hsa-miR-661, hsa-miR-30e-3p, hsa-miR-3682-3p, hsa-let-7b-3p, hsa-miR-3165, hsa-miR-3194-3p, hsa-miR-4695-5p, hsa-miR-1266-5p, hsa-miR-502-3p, hsa-miR-5196-5p, hsa-miR-612, hsa-miR-6748-3p, hsa-miR-1185-2-3p,
hsa-miR-92a-3p, hsa-miR-649, hsa-miR-4284, hsa-miR-320a-3p, hsa-miR-6856-3p, hsa-miR-7162-3p, hsa-miR-3620-3p, hsa-miR-4311, hsa-miR-335-5p, hsa-miR-1-5p, hsa-miR-6741-3p, hsa-miR-6740-3p, hsa-miR-517a-3p, hsa-miR-539-3p, hsa-miR-708-5p, hsa-miR-330-5p, hsa-miR-1231, hsa-miR-6851-5p, hsa-miR-92b-5p, hsa-miR-6730-3p, hsa-miR-5011-5p, hsa-miR-376b-3p, hsa-miR-2467-3p, hsa-miR-34b-3p, hsa-miR-5704,
hsa-miR-4753-3p, hsa-miR-6807-5p, hsa-miR-7113-3p, hsa-miR-4709-5p, hsa-miR-138-5p, hsa-miR-26a-5p, hsa-miR-5683, hsa-miR-5186, hsa-miR-5580-5p, hsa-miR-4699-5p, hsa-miR-1276, hsa-miR-5590-5p, hsa-miR-4789-5p, hsa-miR-4717-5p, hsa-miR-4323, hsa-miR-548at-5p, hsa-miR-4680-5p, hsa-miR-136-3p, hsa-miR-759, hsa-miR-3672, hsa-miR-4736, hsa-miR-582-3p, hsa-miR-106b-3p, hsa-miR-330-3p, hsa-miR-542-3p,
hsa-miR-3154, hsa-miR-1226-3p, hsa-miR-6893-5p, hsa-miR-6721-5p, hsa-miR-1295b-3p, hsa-miR-7112-3p, hsa-miR-6845-3p, hsa-miR-185-5p, hsa-miR-500a-5p, hsa-miR-4700-5p, hsa-miR-2116-3p, hsa-miR-4770, hsa-miR-584-3p, hsa-miR-6499-3p, hsa-miR-198, hsa-miR-143-3p, hsa-miR-1255a, hsa-miR-6883-3p, hsa-miR-888-3p, hsa-miR-495-5p, hsa-miR-101-3p, hsa-miR-142-5p, hsa-miR-660-3p, hsa-miR-137-3p, hsa-miR-139-3p,
hsa-let-7e-5p, hsa-miR-6878-5p, hsa-miR-7977, hsa-miR-151a-5p, hsa-miR-3678-3p, hsa-miR-15a-5p, hsa-miR-183-3p, hsa-miR-30c-5p, hsa-miR-5189-5p, hsa-miR-365a-5p, hsa-miR-548f-5p, hsa-miR-654-5p, hsa-miR-26b-5p, hsa-miR-1323, hsa-miR-132-3p, hsa-miR-495-3p, hsa-miR-6809-3p, hsa-miR-4296, hsa-miR-4681, hsa-miR-377-5p, hsa-miR-30d-3p, hsa-miR-4728-5p, hsa-miR-4469, hsa-miR-6788-5p, hsa-miR-93-5p,
hsa-miR-3714, hsa-miR-3689b-3p, hsa-miR-6088, hsa-miR-4432, hsa-let-7d-3p, hsa-miR-4252, hsa-miR-7151-3p, hsa-miR-532-5p, hsa-miR-422a, hsa-miR-802, hsa-miR-4287, hsa-miR-4663, hsa-miR-606, hsa-miR-498-5p, hsa-miR-1261, hsa-miR-7159-3p, hsa-miR-6516-5p, hsa-miR-648, hsa-miR-3910, hsa-miR-6883-5p, hsa-miR-6742-3p, hsa-miR-8080, hsa-miR-6779-5p, hsa-miR-450a-1-3p, hsa-miR-890,
hsa-miR-509-5p, hsa-miR-1470, hsa-miR-5580-3p, hsa-miR-548g-3p, hsa-miR-3662, hsa-miR-7-5p, hsa-miR-632, hsa-miR-6785-5p, hsa-miR-3155b, hsa-miR-410-3p, hsa-miR-4308, hsa-miR-3199, hsa-miR-218-5p, hsa-miR-5000-5p, hsa-miR-4433a-3p, hsa-miR-6747-3p, hsa-miR-7847-3p, hsa-miR-4279, hsa-miR-6749-5p, hsa-miR-643, hsa-miR-4722-3p, hsa-miR-202-3p, hsa-miR-548aj-5p, hsa-miR-4713-5p, hsa-miR-15a-3p,
hsa-miR-4524a-3p, hsa-miR-6086, hsa-miR-6817-3p, hsa-miR-7974, hsa-miR-30a-3p, hsa-miR-4511, hsa-miR-331-3p, hsa-miR-184, hsa-miR-4438, hsa-miR-2113, hsa-miR-6512-3p, hsa-miR-19b-3p, hsa-miR-6758-5p, hsa-miR-4738-3p, hsa-miR-497-5p, hsa-miR-6501-5p, hsa-miR-340-5p, hsa-miR-3163, hsa-miR-2117, hsa-miR-4277, hsa-miR-4430, hsa-miR-4698, hsa-miR-4769-5p, hsa-miR-6877-3p, hsa-miR-363-3p,
hsa-miR-7106-5p, hsa-miR-20a-5p, hsa-miR-183-5p, hsa-miR-8089, hsa-miR-4761-3p, hsa-miR-4322, hsa-miR-1976, hsa-miR-3150a-3p, hsa-miR-550a-5p, hsa-miR-499a-5p, hsa-miR-28-5p, hsa-miR-149-5p, hsa-miR-1182, hsa-miR-195-5p, hsa-miR-4766-5p, hsa-miR-15b-5p, hsa-miR-6738-3p, hsa-miR-655-5p, hsa-miR-627-3p, hsa-miR-27b-3p, hsa-miR-3183, hsa-miR-4457, hsa-miR-4533, hsa-miR-1207-5p, hsa-miR-1-3p,
hsa-miR-6840-3p, hsa-miR-20b-5p, hsa-miR-4638-5p, hsa-miR-3122, hsa-miR-155-5p, hsa-miR-3613-3p, hsa-miR-877-3p, hsa-miR-1262, hsa-miR-5691, hsa-miR-493-3p, hsa-miR-4298, hsa-miR-4776-3p, hsa-miR-197-3p, hsa-miR-3064-5p, hsa-miR-6888-3p, hsa-miR-6858-3p, hsa-miR-30c-1-3p, hsa-miR-34a-3p, hsa-miR-383-3p, hsa-miR-4659b-5p, hsa-let-7f-2-3p, hsa-miR-340-3p, hsa-miR-505-5p, hsa-miR-577, hsa-miR-3668,
hsa-miR-6736-5p, hsa-miR-583, hsa-miR-3652, hsa-miR-1271-3p, hsa-miR-3187-5p, hsa-miR-4747-5p, hsa-miR-578, hsa-miR-6769b-3p, hsa-miR-5094, hsa-miR-873-3p, hsa-miR-129-5p, hsa-miR-5703, hsa-miR-8087, hsa-miR-6799-5p, hsa-miR-5586-3p, hsa-miR-3913-5p, hsa-miR-4254, hsa-miR-346, hsa-miR-98-3p, hsa-miR-3139, hsa-miR-4536-5p, hsa-let-7a-2-3p, hsa-miR-329-5p, hsa-miR-6502-5p, hsa-miR-517c-3p,
hsa-miR-144-3p, hsa-miR-504-5p, hsa-miR-5590-3p, hsa-miR-181a-5p, hsa-miR-589-3p, hsa-miR-6830-5p, hsa-miR-4418, hsa-miR-6503-3p, hsa-miR-454-5p, hsa-miR-3926, hsa-miR-6781-3p, hsa-miR-6071, hsa-miR-6513-3p, hsa-let-7g-3p, hsa-miR-548x-3p, hsa-miR-510-5p, hsa-miR-3157-5p, hsa-miR-517b-3p, hsa-let-7c-3p, hsa-miR-6849-3p, hsa-miR-4724-5p, hsa-miR-490-3p, hsa-miR-6720-5p, hsa-miR-6890-3p, hsa-miR-6732-3p,
hsa-miR-2053, hsa-miR-6835-3p, hsa-miR-548ae-3p, hsa-miR-4786-5p, hsa-miR-17-5p, hsa-miR-4659a-5p, hsa-miR-508-5p, hsa-miR-6780a-5p, hsa-miR-4676-5p, hsa-miR-130b-5p, hsa-miR-186-5p, hsa-miR-766-3p, hsa-miR-1307-3p, hsa-miR-5090, hsa-miR-505-3p, hsa-miR-190a-3p, hsa-miR-1255b-5p, hsa-miR-5688, hsa-miR-7-1-3p, hsa-miR-642b-3p, hsa-miR-548aq-3p
